# rRNA (guanosine-2'-O-)-methyltransferase activity (GO:0070039)

Organism: Homo sapiens
Source: miEAA, GO Annotations indirect mature

microRNAs (86):
hsa-miR-4793-5p, hsa-miR-6832-3p, hsa-miR-4279, hsa-miR-3165, hsa-miR-26b-5p, hsa-miR-4740-3p, hsa-miR-6837-3p, hsa-miR-204-5p, hsa-miR-6797-5p, hsa-miR-211-5p, hsa-miR-6794-3p, hsa-miR-378a-5p, hsa-miR-4433a-3p, hsa-let-7b-5p, hsa-miR-4287, hsa-miR-6729-5p, hsa-miR-1238-3p, hsa-miR-6778-3p, hsa-miR-4510, hsa-miR-16-5p, hsa-miR-508-5p, hsa-miR-6720-5p, hsa-miR-6871-3p, hsa-miR-759, hsa-miR-221-5p,
hsa-miR-6818-3p, hsa-miR-939-3p, hsa-miR-1292-3p, hsa-miR-664a-5p, hsa-miR-5682, hsa-miR-4685-3p, hsa-miR-4683, hsa-miR-4797-5p, hsa-miR-4486, hsa-miR-670-3p, hsa-miR-6849-3p, hsa-miR-3926, hsa-miR-1204, hsa-miR-6502-3p, hsa-miR-29a-3p, hsa-miR-6881-3p, hsa-miR-33a-3p, hsa-miR-8071, hsa-miR-1976, hsa-miR-4722-3p, hsa-miR-5186, hsa-miR-4691-5p, hsa-miR-122-3p, hsa-miR-6515-5p, hsa-miR-8068,
hsa-miR-7703, hsa-miR-4649-5p, hsa-miR-29b-3p, hsa-miR-6512-3p, hsa-miR-5196-3p, hsa-miR-4252, hsa-miR-8073, hsa-miR-6749-3p, hsa-miR-7847-3p, hsa-miR-4715-3p, hsa-miR-6804-3p, hsa-miR-6127, hsa-miR-29c-3p, hsa-miR-5586-3p, hsa-miR-877-3p, hsa-miR-627-3p, hsa-miR-6727-3p, hsa-miR-548s, hsa-miR-6760-5p, hsa-miR-483-3p, hsa-miR-661, hsa-miR-6133, hsa-miR-766-3p, hsa-miR-4768-3p, hsa-miR-4794,
hsa-miR-4793-3p, hsa-miR-1249-5p, hsa-miR-6880-5p, hsa-miR-6130, hsa-miR-6129, hsa-miR-1305, hsa-miR-6747-3p, hsa-miR-95-3p, hsa-miR-484, hsa-miR-6792-3p, hsa-miR-6888-5p
